Organism: Homo sapiens
Source: Harmonizome dataset HMDB Metabolites of Enzymes
Set type: metabolite
Association: protein-metabolite associations by manual literature curation
Measurement: association by literature curation

Genes (34):
PNLIP, LIPE, PNLIPRP1, APOA5, LIPC, APOB, PLB1, DGAT1, CPT1B, MTTP, LPL, PNPLA3, CETP, CEL, CPT2, MGLL, APOE, CES1, MOGAT2, CPT1A, CD36, LIPG, LIPA, P4HB, APOA1,
APOA4, APOC3, PNPLA4, PNLIPRP2, DGAT2, LIPF, MOGAT1, MOGAT3, SLC27A1

Set: TG(20:0/20:4(5Z,8Z,11Z,14Z)/20:3n6)
Link: http://www.hmdb.ca/metabolites/HMDB45985
